Organism: Homo sapiens
Source: ChEA3 tissue library, ovary
Content: genes co-expressed with the factor in samples of this tissue

Co-expressed genes (300):
ZSWIM4, PASK, ATN1, EFEMP2, BMP4, BRD4, SH3TC1, ANKRD20A11P, ADGRL1, FGFRL1, INF2, CICP14, CLDN3, DTX2P1, PCDHB4, ZNF513, CC2D1A, RASSF10, RFX1, MEGF6, LAMA5, COL6A1, FAM193A, RIPOR3, PLXNA1,
MC1R, SLC12A7, RP11-53M11.5, FBLN2, PFKL, RTEL1-TNFRSF6B, IL4I1, ADAM8, RBBP8NL, COL6A2, ANKMY1, THRA, COMP, TNFRSF25, GUSB, AVPR2, RHBDF1, CD5, OVOL3, ERP29P1, NOD2, AC008522.1, UCKL1, DNAJC5, GTF2IRD1,
MUC21, FOXK1, POM121L3P, OR7E109P, ZSCAN25, EMC10, OR11G2, TNFRSF1A, ODAD3, PCNAP3, CTD-2105E13.6, MN1, HOMER2P2, RPL7AP23, SLC27A1, AHDC1, PDX1, RP11-419C19.1, KIF1A, IDUA, RP11-54D18.4, ARVCF, DIPK1C, RP11-548K12.1, LIMS2,
KRTAP5-3, MGAT3, OR11N1P, KCNQ1, IBA57, RP11-397G5.2, PALM3, HACL2, SNX21, YJU2B, PLEKHG5, MOB2, HCFC1, ITGB4, OBSCN, SLC26A1, SBNO2, PTPRU, JAG2, LRPAP1, ESPN, SNED1, PPP1R1AP1, LRFN2, SDK2,
P2RY2, ZBTB46, LFNG, DRC8, FZD10, OR6B3, RPTOR, SYCE1, UNC5B, MYO9B, CTC1, SETD1B, WIZ, NCOR2, SPTBN2, ULK1, PKN1, TMEM185AP1, GAPDHP49, FCGBP, ISLR, VWA1, XXCOS-LUCA11.5, PCDHGA7, AC127070.1,
RBM38, CALML3, DOK7, DGKQ, FBXO2, PLEKHF1, TGIF2LY, LRP3, ZNF316, TMC5, PRDM15, PODN, CABIN1, EXOC3L4, RP11-347H15.5, KRT5, CTB-20D2.1, MUC5B, RENBP, TMEM39B, TRMT61A, CSKMT, PCGF3, FSCN2, PRSS22,
PLXNB1, LCNL1, MRI1, WNK2, HSPBAP1, ABHD16B, TMEM201, VWA2, TNK2, SUSD2, RP11-113D19.9, AGAP1, KRT17P6, PACS2, NACC1, TMEM175, OR51B8P, LRRC75B, AC079112.1, PCNX3, DENND4B, AMDHD2, LTBP3, C19orf84, CELSR1,
ESCO1, GJC2, SPOPL, MIB2, WFS1, WDR6, RUNX1, RP11-159H10.4, PTPN23, C2CD2L, NXNL1, UTP3, PIGQ, NECTIN4, TMUB2, ELOA3P, EPS8L1, PRSS29P, RP11-934B9.3, ASPNAT, ALG12, NPAS3, CHFR, MEF2D, CTD-2192J16.24,
ZIC1, DIP2C-AS1, UBQLN4P1, GAK, TCHH, UQCRC1, KCNJ12, CASZ1, C4orf17, CLDN9, METTL13, MLC1, RP11-989E6.1, RGL4, ANAPC5, ANP32CP, DSPP, CACFD1, CIMAP1B, ARFRP1, SLC2A6, FAM43A, NOTCH1, ABTB1, ANO9,
ATP13A1, TSPEAR, WDR24, NTN3, TSC2, PTGER1, ABCA2, KCNT1, C1orf159, ARHGEF17, ZNF335, CLIP3, NPBWR2, HNRNPUL2-BSCL2, BICDL2, ZNF568, CD177, INTS1, GAS1, TSPAN32, MRPL40, LLGL1, CRIPAK, TESK1, TBCD,
TIMM29, PKD1P1, SV2B, SNAPC4, AQP12B, YEATS2, CACNA2D2, CHST1, UCK1, GFOD3P, PML, EFL1P2, ADRA2A, NRBF2P2, RAI1, MICALL2, RAB43, SKI, NOXA1, ACACB, RAB3C, NCDN, RP11-274B21.2, TTYH3, UGT1A7,
SCNN1D, FAM25EP, ARHGEF28, NPEPL1, GTF2IP13, CHERP, LRP1, PIGL, MCF2L, ZNF213, MED16, GATD3, RP11-6F2.3, WDTC1, TNFRSF14, SCARF2, ZNF710, LTBP4, CASKIN2, PRDM16, VANGL2, HDAC4, SECTM1, TMEM8B, PLXND1

Transcription factor: NFIX (nuclear factor I X)
